regulation of thymocyte migration
Canis lupus familiaris, Gene Ontology annotations

Any process that modulates the frequency, rate or extent of thymocyte migration.

Identifier: GO:2000410
Synonyms: regulation of thymic lymphocyte migration
Parent terms: is a regulation of T cell migration
Regulates: regulates thymocyte migration
Child terms with annotated genes: positive regulation of thymocyte migration (1)
Aspect: biological process
Evidence codes: IBA biological aspect of ancestor; IEA electronic annotation

Genes annotated directly (1):
- AIRE (autoimmune regulator): involved in, IBA; IEA

Further genes annotated to more specific terms (1):
- CCR2 (C-C motif chemokine receptor 2)
